Organism: Mus musculus
Source: Gene Ontology annotations
Aspect: molecular function
Evidence codes: IBA biological aspect of ancestor; IDA direct assay; IEA electronic annotation; IMP mutant phenotype; ISO sequence orthology; ISS sequence or structural similarity

Genes annotated directly (14):
- Ano1: enables, IDA PMID:18724360; IDA PMID:20056604; IDA PMID:22075693; IDA (part of cellular response to heat; occurs in sensory neuron of dorsal root ganglion) PMID:22634729; 7 more
- Ano2 (anoctamin 2): enables, IDA PMID:19474308; IDA PMID:19475416; IDA PMID:19561302; IDA PMID:20056604; 8 more
- Ano4 (anoctamin 4): enables, ISO
- Ano6 (anoctamin 6): enables, IDA PMID:20056604; IMP (occurs in dendritic cell) PMID:23159814; IDA PMID:30785399; ISO
- Ano7 (anoctamin 7): enables, IDA PMID:20056604; ISO
- Best1 (bestrophin 1): enables, ISS; IEA; ISO
- Best3 (bestrophin 3): enables, ISS; IEA; ISO
- Clca3a1: enables, IDA PMID:9822685; IEA; IBA
- Clca3a2: enables, IEA
- Clca4b: enables, IEA
- Nmur2 (neuromedin U receptor 2): enables, ISO
- Ttyh1 (tweety family member 1): enables, IBA
- Ttyh2 (tweety family member 2): enables, IBA
- Ttyh3 (tweety family member 3): enables, IBA; IEA; ISO

Genes annotated directly: enables, IEA; IBA (4):
Clca1 Clca2 Clca3b Clca4a

Genes annotated directly: enables, IEA; ISO (4):
- Ano8 (anoctamin 8)
- Ano5 (anoctamin 5)
- Ano10 (anoctamin 10)
- Ano9 (anoctamin 9)

Shown not to apply (2):
- Ano6 : enables, IDA PMID:22075693
- Ano4 : enables, IDA PMID:22075693

GO term: intracellularly calcium-gated chloride channel activity
Enables the transmembrane transfer of chloride by a channel that opens in response to stimulus by a calcium ion or ions. Transport by a channel involves catalysis of facilitated diffusion of a solute (by an energy-independent process) involving passage through a transmembrane aqueous pore or channel, without evidence for a carrier-mediated mechanism.
Identifier: GO:0005229
Synonyms: intracellular calcium activated chloride channel activity
Parent terms: is a chloride channel activity; is a ligand-gated monoatomic anion channel activity; is a intracellularly calcium-gated channel activity
